MP_KYPHOSIS
Mus musculus, MSigDB 2026.2.Mm, Mammalian Phenotype Ontology

forward curvature of the spine, characterized by extensive flexion

Exact source: MP:0000160

Members (236):
Acan Acbd5 Acp2 Agl Ak7 Aktip Ank Ankfy1 Ankrd11 Anp32b Arg2 Arhgap1 Arl6ip5 Asah1 Atr Atxn1 Atxn1l Atxn3 Atxn7 Bbip1 Bbs12 Bmp6 Bub1b Cacna1s Calb1
Cant1 Casr Cbs Ccl28 Ccr10 Cdc14b Cdk5rap2 Cdo1 Cer1 Chaserr Chat Chchd10 Chd2 Chrna1 Chst14 Cisd2 Clcn1 Clcn3 Clcn5 Clec3b Clp1 Cnp Cntnap1 Col10a1 Col12a1
Col1a1 Col1a2 Col2a1 Col5a2 Crtap Dll3 Dnaaf5 Dscam Efemp1 Elp1 Epg5 Ercc1 Ercc2 Ewsr1 Fam221a Fat4 Fbn1 Fbxl4 Fbxo45 Fgf14 Fgf18 Fgfr3 Flnb Fshr Fstl1
Gaa Galc Ggt1 Gnptab Grhl3 Grm1 Gtf2ird1 Hat1 Hells Hes7 Hip1 Hoxc9 Hprt1 Hydin Idh2 Idua Inha Ins2 Irak3 Ireb2 Itga7 Itpk1 Jkamp Kdm6b Kl
Klhl1 Krt72 Ky Lama2 Large1 Lmna Lncpint Ltbp3 Mapk6 Mdga2 Mecom Mecp2 Mfng Mgat2 Mmp14 Mpzl3 Mtf2 Mthfr Mtm1 Musk Mybpc1 Myh1 Mymk Myog Ndufs4
Neb Neu1 Nfix Nme3 Nog Norad Notch3 Npr3 Nsdhl Nsun2 Ntmt1 Ociad1 Opa1 Orai1 P3h1 Parl Pax1 Pcdha9 Pcmt1 Pla2g6 Plaa Plcb1 Plp1 Pmm2 Pnpla7
Polg Ppib Prkn Prnp Prss21 Prss35 Prss54 Psap Ptch1 Pthlh Pycr2 Qrfpr Rai1 Rb1 Rbm38 Reep1 Rnf148 Ropn1l Rps9 Runx3 Rxra Ryr1 Samd4 Scube3 Scyl1
Selenon Sfn Sh3pxd2b Sik3 Sirt6 Sirt7 Slc18a3 Slc20a2 Slc26a2 Slc30a5 Slc39a13 Slc6a8 Smad3 Sod1 Son Sprtn Sqstm1 Stac3 Stag1 Sumf1 Syne1 Tardbp Tbx1 Terc Tgfb1
Tgfbr1 Tgfbr2 Thbs1 Thbs2 Timm23 Tnf Tnfrsf11a Tnfsf11 Tom1l2 Top2b Topors Tpte Traf4 Tram2 Trex1 Trp53 Trp63 Trps1 Trpv4 Ttn Tusc2 Uchl1 Uncx Vcp Vcpip1
Vrtn Wdr37 Wnt3a Xrcc5 Zc2hc1c Zdhhc13 Zfp106 Zfyve26 Zic1 Zic3 Zmpste24
